Pfeiffer syndrome
Caenorhabditis elegans, Alliance of Genome Resources disease annotations

An acrocephalosyndactylia that has material basis in mutations in the FGFR1 and FGFR2 gene which results in premature fusion located in skull.

Identifier: DOID:14705
Synonyms: acrocephalosyndactylia type V; acrocephalosyndactyly, type 5; acrocephalosyndactyly, type V; ACS5; ACS V; Noack syndrome
Parent terms: is a autosomal dominant disease; is a acrocephalosyndactylia
Evidence codes: IEA electronic annotation

Associated genes (1):
- egl-15 (Myoblast growth factor receptor egl-15;receptor protein-tyrosine kinase): implicated via orthology, IEA based on FGFR1 (Hsa), FGFR2 (Hsa), Fgfr1 (Mmu), Fgfr2 (Mmu)
